# Human Exc L5-6 FEZF2 LPO

Organism: Homo sapiens
Source: Enrichr library Allen Brain Atlas 10x scRNA 2021
Set type: marker genes of a cell type
Resource: https://portal.brain-map.org/

Up-regulated or higher (799):
ARV1, TMEM68, BCL7C, ZNF445, GFM2, ATP5IF1, MPHOSPH6, ANGEL1, PANX2, CSNK1G2, ARMCX3, DIS3L, ATP5PF, EIF4E3, FBXL4, ACADSB, SLC37A3, KCNA6, CORO2A, PTDSS1, LOC100996437, RSRC2, SEC61A1, SPRY3, KLC4,
CDC16, DELE1, PSMC6, SLC35E1, ACYP1, EEF1AKMT2, TRDMT1, OIP5-AS1, BECN1, USP10, ILRUN, DPY30, ZNF133, ABLIM3, C6orf136, AFG3L2, TMEM38A, SCGB2B2, AHSA2P, ZCCHC8, SLAIN2, TMEM267, CABLES1, SSNA1, AMMECR1L,
ENPP5, DPH6, IDI1, HES4, NARS1, ZDHHC3, SYVN1, CEP164, EIF2AK4, ANKRD46, SCAP, GK, SLX4IP, KLF3, ING3, XPO5, SAMD4B, CHMP4A, FLVCR1, ZBTB43, DDX46, AGO1, ZNF567, ELAC2, EIF1B,
PLAA, LRRC47, CELF3, SHLD2, CRCP, ZNF585A, PGBD1, CASC15, MKKS, HDAC3, JOSD1, LOC400706, HGS, GPR107, USP8, DPH7, SEC24A, RBBP4, RNF168, BTBD2, FXN, UTP20, RNF170, ASRGL1, YTHDC1,
KRAS, CUL2, PTP4A2, TAF4, HSPD1, LMTK1, DUT, SCOC, RAD52, EIF3A, POLR2J3, CEP15, RSU1, IWS1, LYRM2, WASHC2C, RALA, UBE2Q2P1, SDCBP, RMDN1, RABL3, OSTM1, NPLOC4, CYB5R3, QPCT,
ZNF283, TECTA, TRIM3, MRPS27, LPCAT1, XRN2, ELMO2, NIPA1, UTP25, CPNE1, LOC101928114, ACO1, CAND2, STARD3NL, GRM4, TGFB2, GSTO2, RAD21, BTBD1, POLR2E, LOC105369829, SUPT7L, EIF4G1, PAAF1, PCBD2,
TIPRL, WDR41, TRUB1, SLC12A8, SKIC8, SHANK1, SLC1A4, PEX1, AATF, RAB11FIP5, TMEM161B, LINC01252, RBKS, DPYS, SLC9D1, SLC7A6, NIPSNAP3B, LOC105373608, LOC101927966, CEBPZ, RTN4IP1, ENTREP3, POLH, SRSF6, DIABLO,
ATP5MC1, GUSBP11, ECSIT, LOC105378877, CRK, RBM41, MEIKIN, SLC30A6, LOC284581, TSPOAP1, SGSM2, CHD8, ENO1, HCN3, ZGRF1, KDSR, DNAJC15, SEC61A2, CYP51A1, ATXN2L, LOC643542, ERCC3, SHC4, GRIK5, PTGES2,
NT5C3B, RBM34, IPPK, CEPT1, SRBD1, LRIG2, HAX1, ST13, GPRASP3, ZNF749, PDE4A, TMED8, RBBP8, CHST12, SIRT5, CTC1, ALG5, ACIN1, MARK4, PDE6D, TK2, COPB1, UBXN7, COX7A2, PRRC2A,
MIPEP, SEC31B, SORCS2, TIMM23B, NSUN4, PELI2, SLC25A40, CCDC47, MTMR9, ZNF611, SH3RF1, LRP11, LOC105379290, MRAS, NUP210, KIAA1191, HARS1, DIDO1, FBXO16, POLR1HASP, SNX2, AGPAT5, SLC27A1, UFSP2, METTL4,
MRPS31, TENT4B, SUGP1, LARP4, ANKAR, RMDN2, TTN-AS1, ATP5MG, GMPS, DEF8, RNF34, LOC105378663, MFSD8, CREM, MEA1, LOC285074, TET1, LOC105379239, NDUFB4, SLC31A1, HOOK1, PPIP5K1, TXNDC15, LOC101928438, TKT,
PPFIA4, DHDDS, CDC42SE1, METTL2B, LOC105376431, CNOT1, B4GALNT4, DENND11, LOC100130691, LRRC4B, PRPSAP2, DNAJC19, HCFC1R1, MBTPS2, TMUB2, ZNF767P, SNAI3-AS1, PCNT, MAU2, CCZ1, ARMC1, DCP1A, KCTD7, LOC105376956, METTL24,
GIPC1, TMEM184C, SBF2-AS1, TRMT1L, BORCS5, CYP4X1, STRAP, SNX1, DLG5, LOC100506548, GOSR1, EMC1, ABHD3, L3MBTL3, FAM120C, TMEM145, CBL, FKBP2, SSBP1, ACOT1, PAPPA, USP36, PRMT2, CDKL1, SS18L1,
USP20, ATG10, UBA5, KAT2A, PPP2CA, ABCC9, BIN1, RPS2, NHLRC3, LOC101928704, PGM1, EML2, VXN, ZNF252P, DESI2, TMEM268, SLC25A42, AZI2, NEK7, SLC30A7, CPO, LOC105374718, NCAPD3, GAS6, PEX5,
GABARAP, EVI5L, KANTR, CCNL2, OGDHL, CGREF1, XRCC4, NDUFB2, CHD1L, ZFP37, ANKDD1A, FTCDNL1, PMM2, LRRC37B, LOC101929767, GLUD1, MPC2, ZNF155, DPY19L3, NAA60, MORN4, NRBP2, MAP1A, ZFP14, HNRNPM,
CPAP, GCLM, SDAD1, RIOK3, EPHA5-AS1, DHTKD1, TRIR, CPVL, THOC1, GNA12, LRRC41, PAXIP1, EXOSC7, ZBTB35, GLE1, BRI3BP, PRKRA, TMEM240, PRANCR, VTA1, LOC105370587, SLC35A5, SPAST, AKT2, RMP64,
TGS1, INTS8, GGH, BCLAF3, GDAP1L1, TXNL1, CDKL3, GNMT, PPP6C, TDRD7, GLRX3, FAM66D, ZNF449, CASKIN1, ANKZF1, LOC102724416, SOCS7, ARHGAP27P1, COX10, ABHD17B, GFM1, SIN3B, GARS1, MGC72080, CDK5RAP3,
ATP5MK, PARGP1, TRAPPC3, FBXO3, HIP1, ZNF721, RTTN, LINC00937, FLNB, ACAT1, RMDN3, UMPS, LSS, KLHL22, EBLN3P, PAK2, RELL2, PRDX2, RING1, ZNF736, DROSHA, MSRB3, ZNHIT6, RPAP3, HDAC6,
L3MBTL2, HNMT, SLC2A8, TPTE2P1, ZSCAN25, SYNM, PPP1R37, ME2, LOC105370855, COX15, GARRE1, NSMF, SPTLC1, CSNK1D, C1orf122, FAM162A, POLR3E, NIPSNAP2, IMPACT, CEBPZOS, RSPRY1, LINC01277, ZNF605, GFPT2, LOC101928451,
GNAI3, ECHS1, ALG6, BACE1, EIF2AK3, MRPL1, SDHA, TUG1, GNA13, MAP3K21, VDAC1, PANK1, TBC1D2B, TPD52L2, LAMTOR4, PTPN23, ZNF821, HNRNPUL1, TSTD3P, LAS1L, YJU2B, TVP23C-CDRT4, RC3H2, ENTR1, FCHO1,
TMEM50B, MAPK6, LHPP, STARD10, TMEM8B, SEC11A, POLR1D, PDCD2, SEPTIN6, AARS1, ATG3, TBCEL, SLC3A2, UGGT1, KLHDC1, ZNF195, ALKBH8, LOC105369825, RNPEPL1, GNL1, ADAM20, DNAJC5, LOC105371133, ZC3HC1, ELOVL7,
TATDN1, MPZL1, LOC105372283, MAP3K10, ENOPH1, GKAP1, PINX1, ARID3B, YTHDF2, RP9P, SEZ6L2, AP5M1, LOC100996724, PCF11, TDRP, LOC101928556, KDM7A, MYL6B, GOLGA7B, NEIL1, GAA, PTGES3, SNX6, NAA50, PRDM10,
ATP5F1C, POP1, RGL2, DTX1, TATDN3, ABCB8, SMIM29, SYT12, ZNF461, NXF1, SLC41A3, EXD2, LIN28B, SUPT20H, COG3, TMEM62, YARS1, SOAT1, EHMT2, NAA15, LOC105373796, CAAP1, PRRC1, CACNG7, DIPK1B,
IFT54, NOP58, STRIP1, RNF128, SSR1, PRORP, SPRY2, RGS11, MTX3, FOXK1, LOC105378083, TAF3, LOC105375062, SMARCC2, USP37, COX19, HSDL1, LMAN2L, PIDD1, ERGIC1, ICE2, CC2D1A, LOC105374418, LOC101928095, IP6K1,
ATF4, FBXO38, AQP11, TMEM183A, ADAMTS10, NUDT9, CIBAR1, CCDC144BP, PPP2R5B, CMAS, ADGRA1, TMEM94, DNAJB4, ZNF302, CAMLG, FMR1, FERRY3, PARD6B, MARS1, NDUFV1, SPIRE2, SREBF1, PGP, MEAK7, RNF10,
NDUFB3, TARS1, RHOT2, STAC2, KDELR2, SMIM43, CDC25B, ZBED8L, CETN3, USP32P2, WDR20, NFXL1, LINC00630, ZNF280B, MRPS25, TACC2, DYSF, NDUFV2, LDAH, MGAT3, SELENOF, LOC101930026, MTOR, MCMBP, DDX3X,
FASTK, LHFPL2, PSMF1, DCAKD, LIMS1, EGLN1, UGCG, CSGALNACT2, DENR, MRPL27, AQR, CPNE3, BAZ1B, THAP9-AS1, ZNF507, MED14, GPR162, TBC1D31, NUP160, NONO, AFG2A, LOC101930010, RGS17, IST1, CLPTM1,
IFT88, ATPAF1, SLC27A4, PDPR, MTMR4, PELP1, ITGA6, NMT2, HIPK3, HOOK2, ABCD3, ABCB7, ABCC8, RBM24, OGFOD1, SLC25A5, ZNF33B, PDCD5, NFYC, STX18, SMG1P6, MISO1, ARRB1, MYHAS, VGF,
SYMPK, DENND10, ECM1, FRA10AC1, PTP4A3, MOB2, SDHAP3, GNPNAT1, LMTK3, GLB1, C6orf89, CRYZL1, GPHRB, ACADVL, LOC155060, IFNGR1, KDELR1, ARHGEF10L, CEP120, MAMLD1, PLEKHM2, NIPSNAP3A, DCUN1D5, SEPTIN8, LY6E-DT,
NT5C3A, HADHB, GOLGA3, TMEM87A, TXNDC11, MRPL50, RAB10, COPG2, SNX4, GGA1, PGAM1, PLEKHJ1, KDM3B, NSUN2, PXYLP1, NDUFB6, RASGRP2, CFAP46, LOC105369223, STX3, RBM17, ABHD6, GNA14, ATG16L1, BNIP3,
PCTP, PEX14, MAP3K12, SELENOT, PNMA3, MAK, ARSB, MTERF4, NFE2L2, ZFR2, RAB3A, ZNRF1, CLCN4, GLOD4, DUSP1, PKD1L1, ARL16, RNF6, GUF1, NHLRC2, SAP130, GRIPAP1, AGK, TMOD1, CRMP1,
TSEN54, GTF3C2, ATP5PD, THUMPD1, RIMKLB, SRSF1, EDRF1, SFXN4, HAUS6, GRAMD4, KMT2B, GASK1B, HAT1, DEAF1, AREL1, PPP4R3A, GLT1D1, SCARB1, PUS7, MRPS9, ST3GAL2, LOC102724643, RARS1, ZNF562

Down-regulated or lower (23):
- CIT (citron rho-interacting serine/threonine kinase)
- CNTN3 (contactin 3)
- CNTNAP5 (contactin associated protein family member 5)
- COBL (cordon-bleu WH2 repeat protein)
- DAPK1 (death associated protein kinase 1)
- EDIL3 (EGF like and discoidin domains 3)
- FLRT2 (fibronectin leucine rich transmembrane protein 2)
- GNAL (G protein subunit alpha L)
- GRIA1 (glutamate ionotropic receptor AMPA type subunit 1)
- GRIK2 (glutamate ionotropic receptor kainate type subunit 2)
- GRM7 (glutamate metabotropic receptor 7)
- KCNC2 (potassium voltage-gated channel subfamily C member 2)
- KCND2 (potassium voltage-gated channel subfamily D member 2)
- KCNJ6 (potassium inwardly rectifying channel subfamily J member 6)
- KCTD16 (potassium channel tetramerization domain containing 16)
- LOC101929544
- LRRTM4 (leucine rich repeat transmembrane neuronal 4)
- NR2F1-AS1 (NR2F1 regulatory antisense RNA 1)
- PART1 (prostate androgen-regulated transcript 1)
- SLC2A13 (solute carrier family 2 member 13)
- SPOCK3 (SPARC (osteonectin), cwcv and kazal like domains proteoglycan 3)
- TMEM132D (transmembrane protein 132D)
- ZMAT4 (zinc finger matrin-type 4)
